Organism: Homo sapiens
Source: miEAA, GO Annotations indirect mature (part 2 of 2)

microRNAs, continued:
hsa-miR-4724-3p, hsa-miR-4724-5p, hsa-miR-4725-3p, hsa-miR-4726-3p, hsa-miR-4726-5p, hsa-miR-4727-3p, hsa-miR-4727-5p, hsa-miR-4728-3p, hsa-miR-4728-5p, hsa-miR-4729, hsa-miR-4731-3p, hsa-miR-4731-5p, hsa-miR-4732-3p, hsa-miR-4732-5p, hsa-miR-4734, hsa-miR-4735-3p, hsa-miR-4735-5p, hsa-miR-4736, hsa-miR-4737, hsa-miR-4738-3p, hsa-miR-4739, hsa-miR-4740-3p, hsa-miR-4740-5p, hsa-miR-4741, hsa-miR-4742-3p,
hsa-miR-4742-5p, hsa-miR-4743-3p, hsa-miR-4743-5p, hsa-miR-4744, hsa-miR-4745-5p, hsa-miR-4746-3p, hsa-miR-4747-5p, hsa-miR-4748, hsa-miR-4749-3p, hsa-miR-4749-5p, hsa-miR-4750-3p, hsa-miR-4752, hsa-miR-4753-3p, hsa-miR-4753-5p, hsa-miR-4755-3p, hsa-miR-4755-5p, hsa-miR-4756-3p, hsa-miR-4756-5p, hsa-miR-4757-5p, hsa-miR-4758-3p, hsa-miR-4758-5p, hsa-miR-4760-3p, hsa-miR-4760-5p, hsa-miR-4761-5p, hsa-miR-4762-3p,
hsa-miR-4762-5p, hsa-miR-4763-3p, hsa-miR-4763-5p, hsa-miR-4764-5p, hsa-miR-4765, hsa-miR-4766-3p, hsa-miR-4766-5p, hsa-miR-4767, hsa-miR-4768-3p, hsa-miR-4768-5p, hsa-miR-4769-3p, hsa-miR-4769-5p, hsa-miR-4770, hsa-miR-4771, hsa-miR-4772-3p, hsa-miR-4772-5p, hsa-miR-4773, hsa-miR-4775, hsa-miR-4776-3p, hsa-miR-4776-5p, hsa-miR-4777-5p, hsa-miR-4778-3p, hsa-miR-4778-5p, hsa-miR-4779, hsa-miR-4780,
hsa-miR-4781-3p, hsa-miR-4781-5p, hsa-miR-4782-5p, hsa-miR-4783-5p, hsa-miR-4784, hsa-miR-4786-3p, hsa-miR-4786-5p, hsa-miR-4787-3p, hsa-miR-4787-5p, hsa-miR-4789-3p, hsa-miR-4789-5p, hsa-miR-4790-3p, hsa-miR-4793-3p, hsa-miR-4793-5p, hsa-miR-4794, hsa-miR-4795-3p, hsa-miR-4795-5p, hsa-miR-4796-3p, hsa-miR-4797-3p, hsa-miR-4797-5p, hsa-miR-4798-3p, hsa-miR-4799-3p, hsa-miR-4799-5p, hsa-miR-4800-5p, hsa-miR-4801,
hsa-miR-4802-3p, hsa-miR-4802-5p, hsa-miR-4803, hsa-miR-4804-3p, hsa-miR-483-3p, hsa-miR-483-5p, hsa-miR-484, hsa-miR-485-3p, hsa-miR-485-5p, hsa-miR-486-3p, hsa-miR-487a-5p, hsa-miR-487b-3p, hsa-miR-487b-5p, hsa-miR-488-3p, hsa-miR-488-5p, hsa-miR-489-3p, hsa-miR-490-3p, hsa-miR-490-5p, hsa-miR-491-5p, hsa-miR-493-3p, hsa-miR-493-5p, hsa-miR-494-3p, hsa-miR-494-5p, hsa-miR-495-3p, hsa-miR-495-5p,
hsa-miR-496, hsa-miR-497-3p, hsa-miR-497-5p, hsa-miR-498-5p, hsa-miR-4999-3p, hsa-miR-4999-5p, hsa-miR-499a-3p, hsa-miR-499a-5p, hsa-miR-499b-3p, hsa-miR-499b-5p, hsa-miR-5000-3p, hsa-miR-5000-5p, hsa-miR-5001-3p, hsa-miR-5001-5p, hsa-miR-5002-3p, hsa-miR-5002-5p, hsa-miR-5003-3p, hsa-miR-5003-5p, hsa-miR-5004-5p, hsa-miR-5006-3p, hsa-miR-5006-5p, hsa-miR-5007-5p, hsa-miR-5008-3p, hsa-miR-5008-5p, hsa-miR-5009-3p,
hsa-miR-5009-5p, hsa-miR-500a-3p, hsa-miR-500a-5p, hsa-miR-500b-3p, hsa-miR-500b-5p, hsa-miR-501-3p, hsa-miR-501-5p, hsa-miR-5010-3p, hsa-miR-5010-5p, hsa-miR-5011-3p, hsa-miR-5011-5p, hsa-miR-502-3p, hsa-miR-502-5p, hsa-miR-503-3p, hsa-miR-503-5p, hsa-miR-504-3p, hsa-miR-504-5p, hsa-miR-505-3p, hsa-miR-505-5p, hsa-miR-506-3p, hsa-miR-506-5p, hsa-miR-507, hsa-miR-508-3p, hsa-miR-508-5p, hsa-miR-5087,
hsa-miR-5088-3p, hsa-miR-5089-3p, hsa-miR-5089-5p, hsa-miR-509-3-5p, hsa-miR-509-3p, hsa-miR-509-5p, hsa-miR-5092, hsa-miR-5093, hsa-miR-5094, hsa-miR-510-3p, hsa-miR-510-5p, hsa-miR-5100, hsa-miR-511-3p, hsa-miR-511-5p, hsa-miR-512-3p, hsa-miR-512-5p, hsa-miR-513a-3p, hsa-miR-513a-5p, hsa-miR-513b-3p, hsa-miR-513b-5p, hsa-miR-513c-3p, hsa-miR-513c-5p, hsa-miR-514a-3p, hsa-miR-514a-5p, hsa-miR-514b-3p,
hsa-miR-514b-5p, hsa-miR-515-3p, hsa-miR-515-5p, hsa-miR-516a-3p, hsa-miR-516a-5p, hsa-miR-516b-3p, hsa-miR-517-5p, hsa-miR-5186, hsa-miR-5187-3p, hsa-miR-5189-3p, hsa-miR-5189-5p, hsa-miR-518a-3p, hsa-miR-518a-5p, hsa-miR-518b, hsa-miR-518c-3p, hsa-miR-518c-5p, hsa-miR-518d-3p, hsa-miR-518d-5p, hsa-miR-518e-5p, hsa-miR-518f-3p, hsa-miR-518f-5p, hsa-miR-5190, hsa-miR-5192, hsa-miR-5193, hsa-miR-5194,
hsa-miR-5195-3p, hsa-miR-5195-5p, hsa-miR-5196-3p, hsa-miR-5196-5p, hsa-miR-5197-3p, hsa-miR-5197-5p, hsa-miR-519a-3p, hsa-miR-519a-5p, hsa-miR-519b-3p, hsa-miR-519b-5p, hsa-miR-519c-3p, hsa-miR-519c-5p, hsa-miR-519d-3p, hsa-miR-519e-3p, hsa-miR-519e-5p, hsa-miR-520a-3p, hsa-miR-520a-5p, hsa-miR-520b-3p, hsa-miR-520c-3p, hsa-miR-520c-5p, hsa-miR-520d-3p, hsa-miR-520d-5p, hsa-miR-520e-3p, hsa-miR-520f-3p, hsa-miR-520f-5p,
hsa-miR-520g-3p, hsa-miR-520g-5p, hsa-miR-520h, hsa-miR-521, hsa-miR-522-3p, hsa-miR-522-5p, hsa-miR-523-5p, hsa-miR-524-3p, hsa-miR-524-5p, hsa-miR-525-3p, hsa-miR-525-5p, hsa-miR-526a-5p, hsa-miR-526b-3p, hsa-miR-526b-5p, hsa-miR-527, hsa-miR-532-3p, hsa-miR-532-5p, hsa-miR-539-3p, hsa-miR-539-5p, hsa-miR-541-3p, hsa-miR-541-5p, hsa-miR-542-3p, hsa-miR-543, hsa-miR-544a, hsa-miR-544b,
hsa-miR-545-3p, hsa-miR-545-5p, hsa-miR-548a-3p, hsa-miR-548a-5p, hsa-miR-548aa, hsa-miR-548ab, hsa-miR-548ac, hsa-miR-548ad-5p, hsa-miR-548ae-3p, hsa-miR-548ae-5p, hsa-miR-548ag, hsa-miR-548ah-3p, hsa-miR-548ah-5p, hsa-miR-548ai, hsa-miR-548aj-3p, hsa-miR-548aj-5p, hsa-miR-548ak, hsa-miR-548am-3p, hsa-miR-548am-5p, hsa-miR-548an, hsa-miR-548ao-3p, hsa-miR-548ao-5p, hsa-miR-548ap-3p, hsa-miR-548ap-5p, hsa-miR-548aq-3p,
hsa-miR-548aq-5p, hsa-miR-548ar-3p, hsa-miR-548ar-5p, hsa-miR-548as-3p, hsa-miR-548as-5p, hsa-miR-548at-3p, hsa-miR-548at-5p, hsa-miR-548au-5p, hsa-miR-548av-3p, hsa-miR-548av-5p, hsa-miR-548aw, hsa-miR-548ax, hsa-miR-548ay-3p, hsa-miR-548ay-5p, hsa-miR-548az-3p, hsa-miR-548az-5p, hsa-miR-548b-3p, hsa-miR-548b-5p, hsa-miR-548ba, hsa-miR-548bb-3p, hsa-miR-548bb-5p, hsa-miR-548c-3p, hsa-miR-548c-5p, hsa-miR-548d-3p, hsa-miR-548d-5p,
hsa-miR-548e-3p, hsa-miR-548e-5p, hsa-miR-548f-3p, hsa-miR-548f-5p, hsa-miR-548g-3p, hsa-miR-548g-5p, hsa-miR-548h-3p, hsa-miR-548h-5p, hsa-miR-548i, hsa-miR-548j-3p, hsa-miR-548j-5p, hsa-miR-548k, hsa-miR-548l, hsa-miR-548m, hsa-miR-548n, hsa-miR-548o-3p, hsa-miR-548o-5p, hsa-miR-548p, hsa-miR-548s, hsa-miR-548t-3p, hsa-miR-548t-5p, hsa-miR-548u, hsa-miR-548v, hsa-miR-548w, hsa-miR-548x-3p,
hsa-miR-548x-5p, hsa-miR-548y, hsa-miR-548z, hsa-miR-549a-3p, hsa-miR-550a-3-5p, hsa-miR-550a-3p, hsa-miR-550a-5p, hsa-miR-550b-2-5p, hsa-miR-550b-3p, hsa-miR-551a, hsa-miR-551b-3p, hsa-miR-551b-5p, hsa-miR-552-3p, hsa-miR-552-5p, hsa-miR-554, hsa-miR-555, hsa-miR-556-3p, hsa-miR-556-5p, hsa-miR-557, hsa-miR-5571-3p, hsa-miR-5571-5p, hsa-miR-5572, hsa-miR-5579-3p, hsa-miR-5579-5p, hsa-miR-558,
hsa-miR-5580-3p, hsa-miR-5580-5p, hsa-miR-5582-3p, hsa-miR-5582-5p, hsa-miR-5583-3p, hsa-miR-5583-5p, hsa-miR-5584-5p, hsa-miR-5585-3p, hsa-miR-5585-5p, hsa-miR-5586-3p, hsa-miR-5587-3p, hsa-miR-5587-5p, hsa-miR-5588-3p, hsa-miR-5588-5p, hsa-miR-5589-3p, hsa-miR-5589-5p, hsa-miR-559, hsa-miR-5590-3p, hsa-miR-5591-3p, hsa-miR-5591-5p, hsa-miR-561-3p, hsa-miR-561-5p, hsa-miR-562, hsa-miR-564, hsa-miR-567,
hsa-miR-568, hsa-miR-5680, hsa-miR-5681a, hsa-miR-5681b, hsa-miR-5682, hsa-miR-5683, hsa-miR-5685, hsa-miR-5687, hsa-miR-5688, hsa-miR-5689, hsa-miR-5690, hsa-miR-5691, hsa-miR-5692a, hsa-miR-5692b, hsa-miR-5692c, hsa-miR-5693, hsa-miR-5694, hsa-miR-5696, hsa-miR-5697, hsa-miR-5698, hsa-miR-5699-3p, hsa-miR-5699-5p, hsa-miR-570-3p, hsa-miR-570-5p, hsa-miR-5700,
hsa-miR-5701, hsa-miR-5702, hsa-miR-5703, hsa-miR-5704, hsa-miR-5706, hsa-miR-571, hsa-miR-572, hsa-miR-573, hsa-miR-5739, hsa-miR-574-5p, hsa-miR-575, hsa-miR-576-3p, hsa-miR-576-5p, hsa-miR-577, hsa-miR-578, hsa-miR-5787, hsa-miR-579-3p, hsa-miR-580-3p, hsa-miR-580-5p, hsa-miR-581, hsa-miR-582-3p, hsa-miR-582-5p, hsa-miR-583, hsa-miR-584-3p, hsa-miR-585-5p,
hsa-miR-586, hsa-miR-587, hsa-miR-588, hsa-miR-589-3p, hsa-miR-589-5p, hsa-miR-590-3p, hsa-miR-590-5p, hsa-miR-591, hsa-miR-592, hsa-miR-593-3p, hsa-miR-593-5p, hsa-miR-595, hsa-miR-596, hsa-miR-597-5p, hsa-miR-598-5p, hsa-miR-599, hsa-miR-601, hsa-miR-602, hsa-miR-603, hsa-miR-605-3p, hsa-miR-605-5p, hsa-miR-606, hsa-miR-607, hsa-miR-6071, hsa-miR-6073,
hsa-miR-6074, hsa-miR-6076, hsa-miR-6077, hsa-miR-6078, hsa-miR-6079, hsa-miR-608, hsa-miR-6080, hsa-miR-6081, hsa-miR-6082, hsa-miR-6083, hsa-miR-6085, hsa-miR-6086, hsa-miR-6088, hsa-miR-6089, hsa-miR-6090, hsa-miR-610, hsa-miR-611, hsa-miR-612, hsa-miR-6124, hsa-miR-6126, hsa-miR-6127, hsa-miR-6128, hsa-miR-6129, hsa-miR-613, hsa-miR-6130,
hsa-miR-6131, hsa-miR-6132, hsa-miR-6133, hsa-miR-6134, hsa-miR-615-3p, hsa-miR-615-5p, hsa-miR-616-3p, hsa-miR-616-5p, hsa-miR-6165, hsa-miR-618, hsa-miR-619-3p, hsa-miR-619-5p, hsa-miR-620, hsa-miR-622, hsa-miR-623, hsa-miR-624-3p, hsa-miR-624-5p, hsa-miR-625-3p, hsa-miR-625-5p, hsa-miR-626, hsa-miR-627-3p, hsa-miR-627-5p, hsa-miR-628-3p, hsa-miR-628-5p, hsa-miR-629-3p,
hsa-miR-630, hsa-miR-631, hsa-miR-632, hsa-miR-633, hsa-miR-635, hsa-miR-636, hsa-miR-637, hsa-miR-638, hsa-miR-639, hsa-miR-640, hsa-miR-641, hsa-miR-642a-3p, hsa-miR-642a-5p, hsa-miR-642b-3p, hsa-miR-642b-5p, hsa-miR-644a, hsa-miR-645, hsa-miR-646, hsa-miR-648, hsa-miR-649, hsa-miR-6499-3p, hsa-miR-6499-5p, hsa-miR-650, hsa-miR-6500-3p, hsa-miR-6500-5p,
hsa-miR-6501-3p, hsa-miR-6501-5p, hsa-miR-6502-3p, hsa-miR-6502-5p, hsa-miR-6503-5p, hsa-miR-6504-3p, hsa-miR-6504-5p, hsa-miR-6505-3p, hsa-miR-6505-5p, hsa-miR-6506-3p, hsa-miR-6506-5p, hsa-miR-6507-3p, hsa-miR-6507-5p, hsa-miR-6508-3p, hsa-miR-6508-5p, hsa-miR-6509-3p, hsa-miR-651-3p, hsa-miR-6510-3p, hsa-miR-6510-5p, hsa-miR-6511a-3p, hsa-miR-6511a-5p, hsa-miR-6511b-3p, hsa-miR-6511b-5p, hsa-miR-6512-3p, hsa-miR-6512-5p,
hsa-miR-6513-3p, hsa-miR-6513-5p, hsa-miR-6514-3p, hsa-miR-6514-5p, hsa-miR-6515-3p, hsa-miR-6515-5p, hsa-miR-6516-3p, hsa-miR-6516-5p, hsa-miR-652-3p, hsa-miR-652-5p, hsa-miR-653-3p, hsa-miR-653-5p, hsa-miR-654-3p, hsa-miR-654-5p, hsa-miR-655-3p, hsa-miR-656-3p, hsa-miR-657, hsa-miR-658, hsa-miR-659-3p, hsa-miR-660-3p, hsa-miR-660-5p, hsa-miR-661, hsa-miR-662, hsa-miR-663a, hsa-miR-663b,
hsa-miR-664a-3p, hsa-miR-664a-5p, hsa-miR-664b-3p, hsa-miR-665, hsa-miR-670-3p, hsa-miR-670-5p, hsa-miR-671-5p, hsa-miR-6715a-3p, hsa-miR-6715b-3p, hsa-miR-6715b-5p, hsa-miR-6716-5p, hsa-miR-6719-3p, hsa-miR-6720-3p, hsa-miR-6720-5p, hsa-miR-6721-5p, hsa-miR-6722-3p, hsa-miR-6722-5p, hsa-miR-6724-5p, hsa-miR-6726-5p, hsa-miR-6727-3p, hsa-miR-6728-3p, hsa-miR-6728-5p, hsa-miR-6729-3p, hsa-miR-6729-5p, hsa-miR-6730-5p,
hsa-miR-6731-5p, hsa-miR-6732-3p, hsa-miR-6732-5p, hsa-miR-6733-3p, hsa-miR-6733-5p, hsa-miR-6734-3p, hsa-miR-6734-5p, hsa-miR-6735-5p, hsa-miR-6736-3p, hsa-miR-6736-5p, hsa-miR-6737-3p, hsa-miR-6737-5p, hsa-miR-6738-3p, hsa-miR-6738-5p, hsa-miR-6739-3p, hsa-miR-6739-5p, hsa-miR-6740-5p, hsa-miR-6741-3p, hsa-miR-6741-5p, hsa-miR-6742-3p, hsa-miR-6742-5p, hsa-miR-6743-3p, hsa-miR-6743-5p, hsa-miR-6744-3p, hsa-miR-6744-5p,
hsa-miR-6745, hsa-miR-6746-3p, hsa-miR-6746-5p, hsa-miR-6747-3p, hsa-miR-6747-5p, hsa-miR-6748-3p, hsa-miR-6748-5p, hsa-miR-6749-3p, hsa-miR-6749-5p, hsa-miR-675-5p, hsa-miR-6750-5p, hsa-miR-6751-3p, hsa-miR-6751-5p, hsa-miR-6752-3p, hsa-miR-6752-5p, hsa-miR-6753-3p, hsa-miR-6753-5p, hsa-miR-6754-5p, hsa-miR-6755-3p, hsa-miR-6755-5p, hsa-miR-6756-3p, hsa-miR-6756-5p, hsa-miR-6757-3p, hsa-miR-6757-5p, hsa-miR-6758-3p,
hsa-miR-6758-5p, hsa-miR-6759-3p, hsa-miR-6759-5p, hsa-miR-676-5p, hsa-miR-6760-3p, hsa-miR-6760-5p, hsa-miR-6761-5p, hsa-miR-6762-3p, hsa-miR-6762-5p, hsa-miR-6763-5p, hsa-miR-6764-3p, hsa-miR-6764-5p, hsa-miR-6765-3p, hsa-miR-6765-5p, hsa-miR-6766-5p, hsa-miR-6767-3p, hsa-miR-6768-3p, hsa-miR-6768-5p, hsa-miR-6769a-5p, hsa-miR-6769b-3p, hsa-miR-6769b-5p, hsa-miR-6770-3p, hsa-miR-6770-5p, hsa-miR-6771-3p, hsa-miR-6771-5p,
hsa-miR-6772-3p, hsa-miR-6773-3p, hsa-miR-6773-5p, hsa-miR-6774-3p, hsa-miR-6774-5p, hsa-miR-6776-3p, hsa-miR-6776-5p, hsa-miR-6777-3p, hsa-miR-6777-5p, hsa-miR-6778-3p, hsa-miR-6778-5p, hsa-miR-6779-3p, hsa-miR-6779-5p, hsa-miR-6780a-3p, hsa-miR-6780a-5p, hsa-miR-6780b-3p, hsa-miR-6780b-5p, hsa-miR-6781-3p, hsa-miR-6781-5p, hsa-miR-6782-5p, hsa-miR-6783-3p, hsa-miR-6783-5p, hsa-miR-6784-3p, hsa-miR-6784-5p, hsa-miR-6785-5p,
hsa-miR-6786-5p, hsa-miR-6787-3p, hsa-miR-6787-5p, hsa-miR-6788-3p, hsa-miR-6788-5p, hsa-miR-6789-3p, hsa-miR-6790-3p, hsa-miR-6790-5p, hsa-miR-6791-3p, hsa-miR-6792-3p, hsa-miR-6792-5p, hsa-miR-6793-5p, hsa-miR-6794-3p, hsa-miR-6794-5p, hsa-miR-6795-3p, hsa-miR-6795-5p, hsa-miR-6796-3p, hsa-miR-6796-5p, hsa-miR-6797-3p, hsa-miR-6797-5p, hsa-miR-6798-5p, hsa-miR-6799-3p, hsa-miR-6799-5p, hsa-miR-6801-3p, hsa-miR-6801-5p,
hsa-miR-6802-5p, hsa-miR-6803-3p, hsa-miR-6803-5p, hsa-miR-6804-3p, hsa-miR-6804-5p, hsa-miR-6805-3p, hsa-miR-6805-5p, hsa-miR-6806-5p, hsa-miR-6807-3p, hsa-miR-6807-5p, hsa-miR-6808-3p, hsa-miR-6808-5p, hsa-miR-6809-3p, hsa-miR-6809-5p, hsa-miR-6810-3p, hsa-miR-6810-5p, hsa-miR-6811-3p, hsa-miR-6811-5p, hsa-miR-6812-5p, hsa-miR-6813-5p, hsa-miR-6814-3p, hsa-miR-6814-5p, hsa-miR-6815-3p, hsa-miR-6815-5p, hsa-miR-6816-3p,
hsa-miR-6816-5p, hsa-miR-6817-3p, hsa-miR-6817-5p, hsa-miR-6818-3p, hsa-miR-6818-5p, hsa-miR-6819-3p, hsa-miR-6819-5p, hsa-miR-6820-3p, hsa-miR-6820-5p, hsa-miR-6821-3p, hsa-miR-6821-5p, hsa-miR-6822-3p, hsa-miR-6822-5p, hsa-miR-6823-3p, hsa-miR-6823-5p, hsa-miR-6824-3p, hsa-miR-6824-5p, hsa-miR-6825-5p, hsa-miR-6826-3p, hsa-miR-6827-3p, hsa-miR-6827-5p, hsa-miR-6828-3p, hsa-miR-6828-5p, hsa-miR-6829-3p, hsa-miR-6829-5p,
hsa-miR-6830-3p, hsa-miR-6830-5p, hsa-miR-6831-5p, hsa-miR-6832-3p, hsa-miR-6832-5p, hsa-miR-6833-3p, hsa-miR-6833-5p, hsa-miR-6834-5p, hsa-miR-6835-3p, hsa-miR-6835-5p, hsa-miR-6836-3p, hsa-miR-6836-5p, hsa-miR-6837-5p, hsa-miR-6838-3p, hsa-miR-6838-5p, hsa-miR-6839-3p, hsa-miR-6839-5p, hsa-miR-6840-3p, hsa-miR-6841-3p, hsa-miR-6841-5p, hsa-miR-6842-3p, hsa-miR-6842-5p, hsa-miR-6843-3p, hsa-miR-6844, hsa-miR-6845-3p,
hsa-miR-6845-5p, hsa-miR-6846-5p, hsa-miR-6847-3p, hsa-miR-6847-5p, hsa-miR-6848-3p, hsa-miR-6848-5p, hsa-miR-6849-3p, hsa-miR-6851-3p, hsa-miR-6851-5p, hsa-miR-6852-3p, hsa-miR-6852-5p, hsa-miR-6853-3p, hsa-miR-6853-5p, hsa-miR-6854-5p, hsa-miR-6855-3p, hsa-miR-6855-5p, hsa-miR-6856-3p, hsa-miR-6856-5p, hsa-miR-6857-3p, hsa-miR-6857-5p, hsa-miR-6858-3p, hsa-miR-6858-5p, hsa-miR-6859-3p, hsa-miR-6859-5p, hsa-miR-6860,
hsa-miR-6861-5p, hsa-miR-6862-3p, hsa-miR-6862-5p, hsa-miR-6864-3p, hsa-miR-6864-5p, hsa-miR-6865-3p, hsa-miR-6865-5p, hsa-miR-6866-3p, hsa-miR-6866-5p, hsa-miR-6867-5p, hsa-miR-6868-3p, hsa-miR-6868-5p, hsa-miR-6869-5p, hsa-miR-6870-3p, hsa-miR-6870-5p, hsa-miR-6871-3p, hsa-miR-6871-5p, hsa-miR-6872-3p, hsa-miR-6872-5p, hsa-miR-6873-3p, hsa-miR-6873-5p, hsa-miR-6874-3p, hsa-miR-6874-5p, hsa-miR-6875-3p, hsa-miR-6875-5p,
hsa-miR-6876-3p, hsa-miR-6876-5p, hsa-miR-6877-3p, hsa-miR-6877-5p, hsa-miR-6878-3p, hsa-miR-6878-5p, hsa-miR-6879-3p, hsa-miR-6879-5p, hsa-miR-6880-5p, hsa-miR-6881-3p, hsa-miR-6882-3p, hsa-miR-6882-5p, hsa-miR-6883-3p, hsa-miR-6883-5p, hsa-miR-6884-3p, hsa-miR-6884-5p, hsa-miR-6885-3p, hsa-miR-6885-5p, hsa-miR-6886-3p, hsa-miR-6887-3p, hsa-miR-6887-5p, hsa-miR-6888-3p, hsa-miR-6888-5p, hsa-miR-6889-3p, hsa-miR-6889-5p,
hsa-miR-6890-3p, hsa-miR-6890-5p, hsa-miR-6891-5p, hsa-miR-6892-3p, hsa-miR-6892-5p, hsa-miR-6893-3p, hsa-miR-6893-5p, hsa-miR-6894-3p, hsa-miR-6894-5p, hsa-miR-6895-3p, hsa-miR-6895-5p, hsa-miR-7-1-3p, hsa-miR-7-2-3p, hsa-miR-7-5p, hsa-miR-708-5p, hsa-miR-7106-3p, hsa-miR-7106-5p, hsa-miR-7107-3p, hsa-miR-7107-5p, hsa-miR-7108-3p, hsa-miR-7108-5p, hsa-miR-7109-3p, hsa-miR-7109-5p, hsa-miR-711, hsa-miR-7110-3p,
hsa-miR-7110-5p, hsa-miR-7111-3p, hsa-miR-7111-5p, hsa-miR-7112-3p, hsa-miR-7112-5p, hsa-miR-7113-5p, hsa-miR-7114-3p, hsa-miR-7150, hsa-miR-7151-3p, hsa-miR-7151-5p, hsa-miR-7152-5p, hsa-miR-7153-3p, hsa-miR-7153-5p, hsa-miR-7154-3p, hsa-miR-7154-5p, hsa-miR-7155-3p, hsa-miR-7155-5p, hsa-miR-7156-5p, hsa-miR-7157-3p, hsa-miR-7157-5p, hsa-miR-7158-3p, hsa-miR-7159-3p, hsa-miR-7160-5p, hsa-miR-7161-3p, hsa-miR-7161-5p,
hsa-miR-7162-3p, hsa-miR-7162-5p, hsa-miR-744-3p, hsa-miR-744-5p, hsa-miR-7515, hsa-miR-758-3p, hsa-miR-759, hsa-miR-760, hsa-miR-761, hsa-miR-762, hsa-miR-764, hsa-miR-765, hsa-miR-766-3p, hsa-miR-766-5p, hsa-miR-767-3p, hsa-miR-767-5p, hsa-miR-769-3p, hsa-miR-769-5p, hsa-miR-770-5p, hsa-miR-7702, hsa-miR-7703, hsa-miR-7704, hsa-miR-7705, hsa-miR-7706, hsa-miR-7843-3p,
hsa-miR-7843-5p, hsa-miR-7844-5p, hsa-miR-7845-5p, hsa-miR-7846-3p, hsa-miR-7847-3p, hsa-miR-7848-3p, hsa-miR-7849-3p, hsa-miR-7850-5p, hsa-miR-7851-3p, hsa-miR-7852-3p, hsa-miR-7853-5p, hsa-miR-7854-3p, hsa-miR-7855-5p, hsa-miR-7856-5p, hsa-miR-7974, hsa-miR-7976, hsa-miR-7977, hsa-miR-802, hsa-miR-8052, hsa-miR-8054, hsa-miR-8055, hsa-miR-8057, hsa-miR-8058, hsa-miR-8059, hsa-miR-8061,
hsa-miR-8062, hsa-miR-8063, hsa-miR-8064, hsa-miR-8065, hsa-miR-8066, hsa-miR-8067, hsa-miR-8068, hsa-miR-8070, hsa-miR-8071, hsa-miR-8072, hsa-miR-8073, hsa-miR-8075, hsa-miR-8076, hsa-miR-8078, hsa-miR-8079, hsa-miR-8080, hsa-miR-8081, hsa-miR-8082, hsa-miR-8084, hsa-miR-8085, hsa-miR-8087, hsa-miR-8089, hsa-miR-8485, hsa-miR-873-3p, hsa-miR-873-5p,
hsa-miR-874-3p, hsa-miR-875-3p, hsa-miR-876-3p, hsa-miR-876-5p, hsa-miR-877-3p, hsa-miR-877-5p, hsa-miR-885-3p, hsa-miR-885-5p, hsa-miR-887-5p, hsa-miR-888-3p, hsa-miR-888-5p, hsa-miR-889-3p, hsa-miR-889-5p, hsa-miR-890, hsa-miR-891a-3p, hsa-miR-892a, hsa-miR-892b, hsa-miR-892c-3p, hsa-miR-892c-5p, hsa-miR-9-3p, hsa-miR-9-5p, hsa-miR-920, hsa-miR-921, hsa-miR-922, hsa-miR-924,
hsa-miR-92a-1-5p, hsa-miR-92a-2-5p, hsa-miR-92a-3p, hsa-miR-92b-3p, hsa-miR-92b-5p, hsa-miR-93-3p, hsa-miR-93-5p, hsa-miR-933, hsa-miR-934, hsa-miR-935, hsa-miR-936, hsa-miR-937-5p, hsa-miR-938, hsa-miR-939-3p, hsa-miR-939-5p, hsa-miR-940, hsa-miR-941, hsa-miR-942-3p, hsa-miR-942-5p, hsa-miR-943, hsa-miR-944, hsa-miR-95-3p, hsa-miR-95-5p, hsa-miR-9500, hsa-miR-96-3p,
hsa-miR-96-5p, hsa-miR-98-3p, hsa-miR-98-5p, hsa-miR-99a-5p, hsa-miR-99b-3p

microRNA set: nuclear body (GO:0016604)
